Organism: Homo sapiens
Source: GenCC gene-disease validity submissions

Genes (1):
- LTBP2 (latent transforming growth factor beta binding protein 2): definitive (autosomal recessive, ClinGen) PMID:10848613 PMID:19361779; strong (autosomal recessive, Labcorp Genetics (formerly Invitae)) PMID:19361779 PMID:19656777; strong (autosomal recessive, PanelApp Australia) PMID:19361779 PMID:19656777

Disease: glaucoma 3, primary congenital, D
Identifier: MONDO:0013122
